regulation of protein K48-linked deubiquitination
Mus musculus, Gene Ontology annotations

Any process that modulates the frequency, rate or extent of protein K48-linked deubiquitination.

Identifier: GO:1903093
Parent terms: is a regulation of protein deubiquitination
Regulates: regulates protein K48-linked deubiquitination
Child terms with annotated genes: negative regulation of protein K48-linked deubiquitination (2)
Aspect: biological process
Evidence codes: IEA electronic annotation; ISO sequence orthology; ISS sequence or structural similarity

Genes annotated directly (1):
- Otud4 (OTU domain containing 4): involved in, ISS; IEA; ISO

Further genes annotated to more specific terms (2):
Park7 Ubxn1
